Organism: Mus musculus
Source: TFLink, small-scale evidence

Targets (1):
- Hes5 (hes family bHLH transcription factor 5): inferred by curator [TRRUST]; PMID 22956844, 29087512

Transcription factor: Sox21 (SRY (sex determining region Y)-box 21)
